Organism: Homo sapiens
Source: Rat Genome Database Pathway Ontology annotations
Evidence codes: EXP inferred from experiment; IEA electronic annotation

Genes annotated directly: EXP from SMPDB; IEA from KEGG (5):
ADO, CDO1, CSAD, GAD1, GGT6

Genes annotated directly: IEA from KEGG (5):
BAAT GAD2 GGT1 GGT5 GGT7

Pathway: taurine and hypotaurine metabolic pathway
Those metabolic reactions involved in the synthesis, utilization and/or degradation of taurine and hypotaurine.
Identifier: PW:0000165
Parent terms: is a metabolic pathway of other amino acids
